GO term: alcohol-forming very long-chain fatty acyl-CoA reductase (NADP+) activity
Species: Canis lupus familiaris
Database: Gene Ontology annotations
Description: Catalysis of the reaction: a very long-chain fatty acyl-CoA + 2 NADPH + 2 H+ = a very long-chain primary fatty alcohol + 2 NADP+ + CoA.
Identifier: GO:0080019
Synonyms: fatty acyl CoA reductase (alcohol-forming) activity; fatty acyl-CoA reductase (alcohol-forming) activity
Parent terms: is a oxidoreductase activity, acting on the aldehyde or oxo group of donors, NAD or NADP as acceptor
Aspect: molecular function
Evidence codes: IBA biological aspect of ancestor; IEA electronic annotation

Genes annotated directly (2):
- FAR2 (fatty acyl-CoA reductase 2): enables, IEA; IBA
- FAR1 (fatty acyl-CoA reductase 1): enables, IEA
